Organism: Rattus norvegicus
Source: Rat Genome Database, Mammalian Phenotype annotations

Genes whose perturbation gives this phenotype (1):
- Mmp12 (matrix metallopeptidase 12): PMID:27807143

Phenotype: abnormal uterine spiral artery remodeling
any anomaly of the physiological conversion of the uterine spiral arteries into highly dilated vessels by the action of invading trophoblast; in pregnancy, trophoblast invasion and uterine spiral artery remodeling are important for lowering maternal vascular resistance and increasing uteroplacental blood flow; this process involves loss of smooth muscle and elastic lamina from the vessel wall, and significant dilation at the mouth of the vessel; impaired spiral artery remodeling has been implicated in preeclampsia, fetal growth restriction, and preterm labor
Identifier: MP:0012727
Synonyms: abnormal decidual spiral artery remodeling; abnormal endometrial spiral artery remodeling; abnormal maternal spiral artery remodeling; abnormal uterine spiral artery modification
Parent terms: is a abnormal uterine angiogenesis
